Insulin receptor recycling
Rattus norvegicus, Reactome, Enrichment Map gene sets

Identifier: R-RNO-77387.1
Note: members projected from human orthologs

Genes (29):
- Insr (insulin receptor)
- Ctsd (cathepsin D)
- Atp6v1g2 (ATPase H+ transporting V1 subunit G2)
- Atp6v0d1 (ATPase H+ transporting V0 subunit D1)
- Atp6v1f (ATPase H+ transporting V1 subunit F)
- Atp6v1e2 (ATPase H+ transporting V1 subunit E2)
- Ins1 (insulin 1)
- Atp6v1h (ATPase H+ transporting V1 subunit H)
- Ptpn1 (protein tyrosine phosphatase, non-receptor type 1)
- Atp6v1d (ATPase H+ transporting V1 subunit D)
- Atp6v0a4 (ATPase H+ transporting V0 subunit a4)
- Atp6v0c (ATPase H+ transporting V0 subunit C)
- Atp6v1b1 (ATPase H+ transporting V1 subunit B1)
- Atp6v0d2 (ATPase H+ transporting V0 subunit D2)
- Atp6v1e1 (ATPase H+ transporting V1 subunit E1)
- Atp6v1g1 (ATPase H+ transporting V1 subunit G1)
- Atp6v1c1 (ATPase H+ transporting V1 subunit C1)
- Atp6v1c2 (ATPase H+ transporting V1 subunit C2)
- Atp6v0e2 (ATPase, H+ transporting V0 subunit e2)
- Ide (insulin degrading enzyme)
- Atp6v1g3 (ATPase H+ transporting V1 subunit G3)
- Atp6v0e1 (ATPase H+ transporting V0 subunit e1)
- Tcirg1 (T-cell immune regulator 1, ATPase H+ transporting V0 subunit A3)
- Ptprf (protein tyrosine phosphatase, receptor type, F)
- Atp6v1a (ATPase H+ transporting V1 subunit A)
- Atp6v1b2 (ATPase H+ transporting V1 subunit B2)
- Atp6v0a1 (ATPase H+ transporting V0 subunit a1)
- Atp6ap1 (ATPase H+ transporting accessory protein 1)
- Atp6v0b (ATPase H+ transporting V0 subunit B)
